Organism: Homo sapiens
Source: MSigDB 2026.2.Hs, GO biological process

Members (9):
- INSM1 (INSM transcriptional repressor 1)
- SOX11 (SRY-box transcription factor 11)
- HAND2 (heart and neural crest derivatives expressed 2)
- PHOX2B (paired like homeobox 2B)
- EDNRA (endothelin receptor type A)
- ASCL1 (achaete-scute family bHLH transcription factor 1)
- SOX4 (SRY-box transcription factor 4)
- EDN1 (endothelin 1)
- PHOX2A (paired like homeobox 2A)

Gene set: GOBP_NORADRENERGIC_NEURON_DIFFERENTIATION
noradrenergic neuron differentiation
Exact source: GO:0003357
